Organism: Canis lupus familiaris
Source: Gene Ontology annotations
Aspect: biological process
Evidence codes: IEA electronic annotation

Genes annotated directly (2):
- TMEM79 (transmembrane protein 79): involved in, IEA
- SIX3 (SIX homeobox 3): involved in, IEA

GO term: epithelial cell maturation
The developmental process, independent of morphogenetic (shape) change, that is required for an epithelial cell to attain its fully functional state. An epithelial cell is a cell usually found in a two-dimensional sheet with a free surface.
Identifier: GO:0002070
Parent terms: is a cell maturation; part of epithelial cell development
